Phenotype: Mirror image polydactyly
Species: Homo sapiens
Database: Human Phenotype Ontology gene annotations
Description: A hand or foot with more than five digits that has a recognizable A/P axis of symmetry. The axis can lie within a normally formed or partially duplicated digit resembling a middle finger, index finger, thumb, toe, or hallux. Alternatively, the axis can be in an interdigital space with a flanking pair of digits that resemble a middle finger, index finger, thumb, toe or hallux. The most lateral digits on each side of the hand/foot typically resemble fifth fingers/toes.
Identifier: HP:0010689
Synonyms: Mirror image duplication of digits
Parent terms: is a Polydactyly
Child terms with annotated genes: Mirror image foot polydactyly (1)

Genes with this phenotype in their diseases (1):
- LMBR1 (limb development membrane protein 1): Laurin-Sandrow syndrome (ORPHA:2378, very frequent)

Further genes annotated to more specific terms (1):
PITX1
